# cardia cancer

Organism: Caenorhabditis elegans
Source: Alliance of Genome Resources disease annotations
Evidence codes: IEA electronic annotation

A cancer located in the gastric cardia.

Associated genes (1):
- mthf-1 (putative methylenetetrahydrofolate reductase (NADPH)): implicated via orthology, IEA based on MTHFR (Hsa)

Identifier: DOID:10548
Synonyms: Ca cardia - stomach; malignant neoplasm of cardia of stomach
Parent terms: is a stomach cancer
